# increased pulmonary vascular resistance

Organism: Mus musculus
Source: Mouse Genome Informatics, Mammalian Phenotype annotations of single-gene genotypes

greater than the normal force opposing blood flow in the lung blood vessels

Genes whose perturbation gives this phenotype (2):
- Bmpr2 (bone morphogenetic protein receptor type 2): Bmpr2<tm1Kmi>/Bmpr2<+> PMID:15286002
- S100a1 (S100 calcium binding protein A1): S100a1<tm1Jhh>/S100a1<tm1Jhh> PMID:25395393

Identifier: MP:0003034
Parent terms: is a abnormal pulmonary vascular resistance
